# response to UV

Organism: Xenopus laevis
Source: Gene Ontology annotations
Aspect: biological process
Evidence codes: IEA electronic annotation; ISS sequence or structural similarity

Any process that results in a change in state or activity of a cell or an organism (in terms of movement, secretion, enzyme production, gene expression, etc.) as a result of an ultraviolet radiation (UV light) stimulus. Ultraviolet radiation is electromagnetic radiation with a wavelength in the range of 10 to 380 nanometers.

Genes annotated directly (3):
- ercc4.L (excision repair cross-complementation group 4 L homeolog): acts upstream of or within, ISS; IEA
- ercc5.L (excision repair cross-complementation group 5 L homeolog): acts upstream of or within, IEA
- uvssa.L (UV stimulated scaffold protein A L homeolog): acts upstream of or within, IEA

Genes annotated directly: acts upstream of or within, ISS (4):
cirbp.L, dtl.L, dtl.S, pclaf.S

Further genes annotated to more specific terms (16):
rbx1.S, rbx1.L, crip1.L, phr.L, cul4a.S, aurkb.L, polh.S, ddb2.L, aurkb.S, opn5.S, xpa.L, opn5.L, cops9.S, eif2s1.S, cul4a.L, crip1.S

Identifier: GO:0009411
Synonyms: response to ultraviolet light stimulus; response to ultraviolet radiation stimulus; response to UV light stimulus; response to UV radiation stimulus
Parent terms: is a response to light stimulus
Child terms with annotated genes: detection of UV (2); UV protection (1); response to UV-B (2); response to UV-C (1); cellular response to UV (14)
